ribose phosphate diphosphokinase activity
Saccharomyces cerevisiae S288C, Gene Ontology annotations

Catalysis of the reaction: D-ribose 5-phosphate + ATP = 5-phospho-alpha-D-ribose 1-diphosphate + AMP + 2 H+.

Identifier: GO:0004749
Synonyms: ribose-phosphate pyrophosphokinase activity
Parent terms: is a diphosphotransferase activity
Aspect: molecular function
Evidence codes: IBA biological aspect of ancestor; IEA electronic annotation; IGI genetic interaction; RCA reviewed computational analysis

Genes annotated directly (5):
- PRS3 (ribose phosphate diphosphokinase subunit PRS3): contributes to, IGI with PRS1 PMID:15280369 | enables, IEA; RCA (part of nucleotide biosynthetic process; occurs in cytosol; has input ATP(4-); has input D-ribofuranose 5-phosphate(2-); has output hydron); RCA
- PRS2 (ribose phosphate diphosphokinase subunit PRS2): contributes to, IGI with PRS1 PMID:15280369; IGI with PRS5 PMID:15280369 | enables, IEA; RCA (part of nucleotide biosynthetic process; occurs in cytosol; has input ATP(4-); has input D-ribofuranose 5-phosphate(2-); has output hydron); RCA
- PRS4 (ribose phosphate diphosphokinase subunit PRS4): contributes to, IGI with PRS1 PMID:15280369; IGI with PRS5 PMID:15280369 | enables, IEA; RCA (part of nucleotide biosynthetic process; occurs in cytosol; has input ATP(4-); has input D-ribofuranose 5-phosphate(2-); has output hydron); RCA
- PRS5 (ribose phosphate diphosphokinase subunit PRS5): enables, IGI with PRS4 PMID:15280369; IGI with PRS2 PMID:15280369; IEA; IBA; 2 more
- PRS1 (ribose phosphate diphosphokinase subunit PRS1): contributes to, IGI with PRS3 PMID:15280369 | enables, IEA; RCA (part of nucleotide biosynthetic process; occurs in cytosol; has input ATP(4-); has input D-ribofuranose 5-phosphate(2-); has output hydron); RCA
